foxp2
Homo sapiens, Harmonizome dataset GeneRIF Biological Term Annotations

forkhead box P2. This gene encodes a member of the forkhead/winged-helix (FOX) family of transcription factors. It is expressed in fetal and adult brain as well as in several other organs such as the lung and gut. The protein product contains a FOX DNA-binding domain and a large polyglutamine tract and is an evolutionarily conserved transcription factor, which may bind directly to approximately 300 to 400 gene promoters in the human genome to regulate the expression of a variety of genes. This gene is required for proper development of speech and language regions of the brain during embryogenesis, and may be involved in a variety of biological pathways and cascades that may ultimately influence language development. Mutations in this gene cause speech-language disorder 1 (SPCH1), also known as autosomal dominant speech and language disorder with orofacial dyspraxia. Multiple alternative transcripts encoding different isoforms have been identified in this gene.[provided by RefSeq, Feb 2010] (NCBI Entrez Gene Database, 93986)

Set type: biological term
Association: gene-biological term associations from literature-supported statements describing functions of genes
Measurement: association by literature curation

Genes (13):
- ACOT13 (acyl-CoA thioesterase 13)
- CFTR (CF transmembrane conductance regulator)
- CNTNAP2 (contactin associated protein 2)
- FOXP1 (forkhead box P1)
- FOXP2 (forkhead box P2)
- KIAA0319 (KIAA0319)
- MET (MET proto-oncogene, receptor tyrosine kinase)
- NKX2-1 (NK2 homeobox 1)
- POT1 (protection of telomeres 1)
- PRNP (prion protein (Kanno blood group))
- SFTPC (surfactant protein C)
- SRPX2 (sushi repeat containing protein X-linked 2)
- TDP2 (tyrosyl-DNA phosphodiesterase 2)
